Organism: Pseudomonas aeruginosa PAO1
Source: Gene Ontology annotations
Aspect: biological process
Evidence codes: IMP mutant phenotype

Genes annotated directly (1):
- phoB (two-component response regulator PhoB): involved in, IMP PMID:23657684

GO term: positive regulation of cellular response to phosphate starvation
Any process that activates or increases the frequency, rate or extent of cellular response to phosphate starvation.
Identifier: GO:0080040
Parent terms: is a positive regulation of response to nutrient levels; is a positive regulation of cellular process; is a regulation of cellular response to phosphate starvation
Regulates: positively regulates cellular response to phosphate starvation
